Organism: Homo sapiens
Source: SMPDB, Enrichment Map gene sets

Genes (31):
- ATP1A1 (ATPase Na+/K+ transporting subunit alpha 1)
- ATP1A2 (ATPase Na+/K+ transporting subunit alpha 2)
- ATP1A3 (ATPase Na+/K+ transporting subunit alpha 3)
- ATP1A4 (ATPase Na+/K+ transporting subunit alpha 4)
- ATP1B1 (ATPase Na+/K+ transporting subunit beta 1)
- ATP1B2 (ATPase Na+/K+ transporting subunit beta 2)
- ATP1B3 (ATPase Na+/K+ transporting subunit beta 3)
- ATP1B4 (ATPase Na+/K+ transporting family member beta 4)
- CLCNKA (chloride voltage-gated channel Ka)
- FXYD2 (FXYD domain containing ion transport regulator 2)
- NR3C2 (nuclear receptor subfamily 3 group C member 2)
- SCNN1A (sodium channel epithelial 1 subunit alpha)
- SCNN1B (sodium channel epithelial 1 subunit beta)
- SCNN1D (sodium channel epithelial 1 subunit delta)
- SCNN1G (sodium channel epithelial 1 subunit gamma)
- SLC12A1 (solute carrier family 12 member 1)
- SLC12A3 (solute carrier family 12 member 3)
- SLC12A6 (solute carrier family 12 member 6)
- SLC14A2 (solute carrier family 14 member 2)
- SLC1A1 (solute carrier family 1 member 1)
- SLC22A2 (solute carrier family 22 member 2)
- SLC22A6 (solute carrier family 22 member 6)
- SLC38A4 (solute carrier family 38 member 4)
- SLC3A1 (solute carrier family 3 member 1)
- SLC3A2 (solute carrier family 3 member 2)
- SLC6A20 (solute carrier family 6 member 20)
- SLC7A5 (solute carrier family 7 member 5)
- SLC7A6 (solute carrier family 7 member 6)
- SLC7A7 (solute carrier family 7 member 7)
- SLC7A8 (solute carrier family 7 member 8)
- SLC7A9 (solute carrier family 7 member 9)

Pathway: Indapamide Action Pathway
Identifier: SMP0000110
